Organism: Homo sapiens
Source: MSigDB 2026.2.Hs, GO biological process

Members (10):
SPTBN4, HEY1, MIR34A, FOXJ2, HEY2, DLL1, NRP1, MIR10A, RBPJ, NOTCH1

Gene list: GOBP_BLOOD_VESSEL_ENDOTHELIAL_CELL_DIFFERENTIATION
blood vessel endothelial cell differentiation
Exact source: GO:0060837
